Set: PMC6954967 F8
Species: Homo sapiens
Database: Enrichr library PFOCR Pathways 2023
Study: PMC6954967
Set type: genes read from a pathway figure of a published paper
Resource: https://pfocr.wikipathways.org/

Genes (9):
- HDAC7 (histone deacetylase 7)
- PDE2A (phosphodiesterase 2A)
- ATP2B1 (ATPase plasma membrane Ca2+ transporting 1)
- PPP1R12A (protein phosphatase 1 regulatory subunit 12A)
- ATP2A3 (ATPase sarcoplasmic/endoplasmic reticulum Ca2+ transporting 3)
- ARHGEF10 (Rho guanine nucleotide exchange factor 10)
- MEF2A (myocyte enhancer factor 2A)
- CACNA1C (calcium voltage-gated channel subunit alpha1 C)
- MEF2D (myocyte enhancer factor 2D)
